# regulation of neural retina development

Organism: Canis lupus familiaris
Source: Gene Ontology annotations
Aspect: biological process
Evidence codes: IEA electronic annotation

Any process that modulates the rate, frequency, or extent of neural retina development, the progression of the neural retina over time from its initial formation to the mature structure. The neural retina is the part of the retina that contains neurons and photoreceptor cells.

Genes annotated directly (3):
- DLL4 (delta like canonical Notch ligand 4): involved in, IEA
- PTF1A (pancreas associated transcription factor 1a): involved in, IEA
- SIX3 (SIX homeobox 3): involved in, IEA

Identifier: GO:0061074
Parent terms: is a regulation of developmental process
Regulates: regulates neural retina development
